Disease: Malignant neoplasm of ovary
Species: Homo sapiens
Database: DisGeNET, all sources
UMLS: C1140680
Class: Neoplastic Process

Score 0.3 or more (138):
CTNNB1, BRCA1, BRCA2, AKT1, ERBB2, KRAS, MLH1, MSH2, PIK3CA, PTEN, RAD51C, TP53, BRIP1, CDH1, PMS2, OPCML, BRAF, CCNE1, ESR1, RAD51D, RRAS2, MSH6, PRKN, STK11, TP63,
SMARCA4, BNC2, CHMP4C, EGFR, FOLR1, IL6, CXCL8, EPCAM, MYC, MAPK1, STAT3, TERT, SKAP1, MSLN, TIPARP, BABAM1, MUC16, FASN, MET, ZEB1, AKT2, MTOR, SPARC, TNFSF10, CDKN1B,
TUBB3, SULF1, APC, XIAP, CAV1, CYP1B1, MAPK3, YAP1, WNT7A, AREG, DPH1, EDNRA, MECOM, MKI67, KLK10, SKP2, BIRC5, ATP7B, GADD45A, FGF1, SLC5A5, TP53BP1, TYMS, HDAC6, CDK12,
ATR, BCL9, CCND2, NR5A1, MRE11, NME2, MAP2K1, NECTIN2, RBL2, SLC2A1, SOD2, BAP1, SELENBP1, ATG5, ATG7, DESI2, ARL11, ALOX5, ANXA3, EREG, ERCC4, HOXD1, HOXD11, IL6ST, PIK3R1,
SOD1, TLR4, ITGA8, URI1, DYRK1B, DLC1, CAMKK2, JMJD6, RNF43, PRTFDC1, GPR150, ALOX12B, AQP3, ATF3, CCNH, DOK1, ERCC6, GRIK2, HOXB9, HOXD9, IL11RA, PMS1, PPP1CC, PRC1, SRSF10,
POP4, FAM107A, SPDEF, HAUS6, LRRC59, TRMT11, WDR77, PLEKHF1, C19orf12, MACIR, LRRC46, KANSL1, SLC22A10

Score 0.1 to 0.3 (97):
CD82 SERPINC1 CDKN2A SMAD4 CHEK2 PALB2 FERMT3 ATM HNF1B NBN PTCH1 HAGLR HOXB13 INTS2 HAGLROS PARP1 ALDH1A1 AR BARD1 CCND1 BCL2 CASP3 CD44 CDKN1A COL11A2
CLDN4 EGF EPHB2 ERBB3 ERCC1 ESR2 EZH2 FOXO3 FSHR GSTM1 HGF HIF1A IGF1 IGF2 IL10 MDM2 MMP2 MMP9 MRC1 MT-CO2 MTHFR MUC1 MUTYH NFE2L2 NME1
PGR ABCB1 PIK3CB PIK3CD PIK3CG MAP2K7 KLK6 PTGS2 RAD51 CCL2 CXCL12 SPP1 TGFB1 TNF TWIST1 VDR VEGFA XRCC3 PAX8 CXCR4 MLLT10 HMGA2 ARID1A PPM1D PTCH2
PROM1 DIRAS3 MED13 RASSF1 PALLD TBC1D9 SIRT1 CD274 SUFU EMSY SLC12A9 USHBP1 MTDH ANKLE1 BOD1L1 MIR145 MIR21 MIR214 HOTAIR LINC00824 MTCO2P12 H3P10

Score below 0.1, mostly text-mined (2328):
CLDN3, CSF1, NOTCH3, XRCC2, NCOA3, WFDC2, MALAT1, MIR200C, AMH, CDK4, DNMT1, EPHA2, FOXM1, GSTT1, KDR, L1CAM, MCL1, NFKB1, SERPINE1, SLPI, SOX2, TP73, KLK4, ZEB2, VTCN1,
ARHGAP24, NACC1, MIR182, MIR34A, CD24, ANXA2, BMI1, BSG, CDK2, CHEK1, CYP1A1, CYP19A1, TIMM8A, EDN1, GABPA, HMGB1, IFNG, IGF1R, CXCR2, IL17A, LEP, NOTCH1, ROR1, PDCD1, PKM,
PTGS1, PTK2, SCN1A, TEK, XRCC1, ABCG2, HPGDS, RSF1, FBXW7, COL18A1, SLCO6A1, GSTK1, MIR137, MIR148A, MIR200A, MIR205, AMHR2, BAX, CASR, CLU, COMT, CXADR, ERCC2, FANCF, FLT1,
FN1, CXCR3, GRP, GSTP1, HK2, HLA-G, HSPB1, HSPB2, IFI27, IL1B, JAK2, LGALS3, MMP3, MYD88, NT5E, PLG, KLK7, AURKA, TGM2, WNT5A, XPO1, HSPB3, GAB2, NR1I3, BRD4,
TWNK, DNER, ANIB1, NEAT1, MIR139, UCA1, COMMD3-BMI1, APEX1, KLK3, ARR3, AXL, CALCR, CASP8, CEACAM5, HBEGF, E2F1, ETS1, FGF2, FGFR2, GALT, GLI1, GNRH1, GNRHR, HTC2, CCN1,
IL1A, IL1RN, ITGB3, LOX, LPA, SCGB2A1, MMP1, MMP7, NEU1, ROR2, PAEP, PHB1, POU5F1, PPARG, PRKAR1A, SFRP1, SNAI1, SNCG, SPG7, TGFA, TGFBI, VIM, ZNF217, BAG3, TRIM13,
POSTN, HPSE, IL24, FILIP1L, KLK5, FOXP1, MEG3, CTAG1A, MIR125A, MIR146A, MIR152, MIR203A, MIR27A, MIR29B1, MIR29B2, MIR429, MIR506, POU5F1P3, POU5F1P4, CXADRP1, ANGPT2, BCL2L1, CASP9, RUNX3, CBS,
CD80, CD34, CD47, CDC42, CDK7, CDKN2B, CDKN2D, CDX2, CCR7, ABCC2, COL11A1, KLF6, SLC31A1, CRP, CTAG1B, CTSL, CYP2C8, CYP17A1, DAB2, DCC, DDB2, DNMT3A, DPP4, DUSP1, EEF1A2,
ELAVL2, EPHX1, ESRRA, F3, FAP, FHIT, FOLR2, GRN, GSTM2, HOXA9, HOXA10, HRAS, IGFBP2, IL1R1, IL2, IL4, IL15, IL18, ITGB1, KLK1, LGALS1, LHCGR, MCAM, MDM4, NRAS,
PAX2, PCNA, PPP2R1A, PRKAA1, HTRA1, PSMD9, PVT1, RBP1, BRD2, SALL2, MAP2K4, SNAI2, SPINK1, ST8, SYK, THY1, VEGFC, AIMP2, BECN1, SPHK1, SQSTM1, MTA1, NEURL1, LPAR2, KL,
ADIPOQ, SRA1, SEMA4D, ZNRD2, DCTN6, KLK8, KLRK1, SIRT3, SMUG1, DKK3, PDCD4, KLK14, TMED7, UBR5, SPA17, MARCHF1, ACKR3, RAB25, KLHL1, IL21, GAS5, GGCT, MUL1, NANOG, CCDC54,
CBLL2, TICAM2, LINC01194, MIR141, MIR143, MIR17, MIR25, MIR133B, MIR340, MNX1-AS1, SYCE1L, HEY, MIR1307, TMED7-TICAM2, KLRC4-KLRK1, SPRY4-IT1, PCAT1, LOC102724560, H3P23, ABCA4, ABO, ACTB, ADM, JAG1, AGTR1,
ALK, AMBP, ANXA6, BIRC3, APOE, AQP5, ARRB1, ASNS, BCL3, BRS3, BTG1, CDH13, CGA, CGB3, CREB1, CSF3, VCAN, CCN2, CYP1A2, DAXX, NQO1, TYMP, LPAR1, EIF4E, ENG,
EPHA1, FABP4, FGF3, FGF7, FGFR1, FOXO1, FLT4, GATA6, GPC3, GLB1, GRB7, NR3C1, GSK3B, HDAC1, HSPA5, HSPA9, HSP90AA1, ICAM1, IKBKB, IL2RA, IL7, ILK, ISG20, ITGA5, ITGAV,
KIT, STMN1, LTBP1, SMAD7, MAP3K3, MMP14, MST1R, MT-CO1, NCAM1, NEK2, NGF, NTRK1, OGG1, PAK1, PAPPA, PBX1, SERPINA5, SERPINF1, CDK14, PGF, PLAU, PMAIP1, POLE, PPP2R1B, PRKAA2,
PRKAB1, PRKCA, PRKCI, PRL, PTAFR, PTBP1, PTPRC, RAC1, RAF1, RB1, REST, RNASE3, S100A1, S100A10, S100B, CCL20, CXCL11, SHBG, SHMT1, SIX1, ST14, STAT1, ADAM17, TCF21, TGFBR2,
UBE2I, VCAM1, EZR, WEE1, XBP1, TUSC3, H4C9, H4C1, H4C4, H4C6, H4C12, H4C11, H4C3, H4C8, H4C2, H4C5, H4C13, H4C14, PIK3R3, NRP1, NR1I2, BCL10, MBD2, SPAG9, AURKB,
MSC, SLIT2, NAPSA, GDF15, APOBEC3B, HDAC9, KIF14, SCO2, IGF2BP1, KHDRBS1, CXCR6, CTCF, PPARGC1A, ADRM1, SIK2, DICER1, LPAR3, WWTR1, BBC3, NOB1, SERTAD1, PSAT1, IL22, FOXP3, GAL,
HSPA14, GDE1, WWOX, UGT1A1, TUG1, CHFR, EIF5A2, TCEAL7, MIB1, TMPRSS3, SMYD3, MARCHF7, MCPH1, LIN28A, ASRGL1, PPP1R2C, HM13, IL33, CGB5, CGB8, H4C16, IMMP1L, LIN28B, MIRLET7B, MIR106A,
MIR134, MIR142, MIR150, MIR155, MIR15A, MIR193A, MIR199A1, MIR199A2, MIR19A, MIR200B, MIR206, MIR30C2, MIR31, MIAT, ZFAS1, MIR335, MIR375, H4C15, MIR363, MIR497, MIR503, MIR532, MIR613, MIR630, MIR1271,
LOC111589215, SERPINA3, ACHE, ACTG1, ACTG2, ACTN4, ADAM10, ADH1B, ADRA1A, ADRA2B, AHR, ANGPT1, ANPEP, APAF1, APOA1, FAS, AQP1, STS, ATP7A, BCHE, BDNF, BMP4, BMP7, CAMP, CAPN2,
CAPNS1, RUNX2, RUNX1, RUNX1T1, CBR1, CCNG1, ENTPD1, CD40, CD59, CD68, ADGRE5, CDK1, CDC25A, CDKN3, CDR2, CHGB, CHI3L1, CHKA, CKB, CLCA1, CLIC1, CMA1, CPOX, CRK, CRMP1,
MAPK14, CSF2, CTNND1, CTSB, CX3CR1, CYP27B1, DAPK1, DLG2, DOCK1, ATN1, E2F2, E2F3, EN2, EPAS1, EPHA3, EPHB4, ERBB4, ETV4, F2R, FCN2, FGFR4, VEGFD, FOXC2, FMR1, FOS,
FOSL2, GAB1, GAS6, GATA4, GHRH, GJB1, GNA12, SFN, GPR42, CXCL1, PDIA3, GSN, GTF2H1, GUSB, GZMB, H2AX, SERPIND1, HIC1, HLA-E, HMGA1, HMOX1, FOXA2, HOXA@, HOXA7, HOXD@,
HPN, HPR, HSD17B1, HSD17B2, HSF1, HSPA1A, HSPA4, HSPD1, IGFBP1, IGFBP3, IL13, IMPA1, IDO1, ING1, JUN, KCNMA1, KRT19, LCP1, LDHA, LIF, LIMK1, LMX1A, LNPEP, LRP1, MARCKS,
SMAD3, CD46, MDK, MAP3K5, MEN1, MGMT, MPO, MSH3, MSI1, MSMB, MUC4, MVD, NCK1, NDN, NFATC1, NFKBIA, NOTCH4, NPR1, NTS, NTSR1, TNFRSF11B, PCSK6, PRDX1, PCDH9, PCM1,
PDK1, PF4, PI3, PIN1, PITX2, PLAG1, PLK1, PML, POLB, PON1, PPA1, PTPA, MAPK8, MAP2K6, PROS1, PRSS8, PTGER3, PTHLH, PTPN6, PTPN11, RAD51B, RBM3, RBP4, RECQL, REG1A,
RELA, TRIM27, RGS10, ROCK1, ROS1, RPE65, RPS6KB1, RRM2, S100A4, CCL18, CCL21, CCL25, SFRP4, SRSF3, SFTPD, ST6GAL1, SLC16A1, SLC22A3, FSCN1, SOX9, SOX11, SPINT1, SST, SSTR4, STC1,
TRBV20OR9-2, TEAD1, TFAM, TFAP2A, TIE1, TIMP1, TIMP2, TIMP3, NKX2-1, TKT, TLR2, TNFRSF1A, TRPC3, TSG101, TTR, TNFRSF4, UBE2N, SCGB1A1, NR1H2, UTRN, UVRAG, VTN, WT1, YWHAZ, TFPI2,
NCOA4, ADAM12, MIA, FZD7, SPARCL1, SNHG3, DOC2A, CUL4A, RGS5, DENR, STC2, JRK, SOCS1, EIF3A, ADAM19, TNFRSF10A, INPP4B, CLDN10, PDCD5, TMSB10, PTTG1, KLF4, CD163, GRAP2, FHL5,
THEMIS2, ROCK2, NPEPPS, IKBKE, PUM1, HDAC4, PCLAF, KEAP1, MELK, TNFSF15, ABI1, BCL2L11, CHAF1A, ABCB6, DNM1L, RAD50, TRAP1, TRIM28, NDRG1, NDC80, FST, CARM1, CIB1, AGR2, AHSA1,
ARID3B, USP39, PLK2, CCR9, LILRB1, BTG3, STIP1, CKAP4, KLK11, UBE2C, BTN3A2, FSTL1, ACOT7, NID2, VASH1, DAAM1, KDM6B, SIK3, SIRT5, SRRM2, RBFOX2, PADI4, DAPK2, NUP62, BRMS1,
CATSPERZ, RNF19A, CHD5, POLDIP2, KLK13, PRPF31, SERBP1, EHF, LATS2, PELP1, AGO2, RBMS3, MCAT, MCTS1, ATAD2, SETD2, DNAJC15, PYCARD, ERVW-1, ADGRE2, HSD17B12, ING4, DCTN4, TNFRSF12A, CHST15,
SIRT6, IL23A, HDAC7, IL17D, TLR9, SOX18, DGCR8, DDIT4, DLL4, EGLN1, TRPM7, SYTL2, FKBP14, LAPTM4B, KLK15, OTUB1, NLRP2, KDM3A, RCC2, MYDGF, SUSD2, DIABLO, MUC13, PNO1, CHPT1,
PNPLA2, SMURF1, SALL4, GFOD3P, RAB22A, BIRC6, FANCM, SCAF1, LGR6, TGIF2, GORASP1, CDCP1, FSD1, SLC52A2, GALNT14, RHBDF2, ARHGAP10, GGNBP2, DHDDS, TET1, CD276, NECTIN4, TRIM56, SPRY4, SESN2,
FSD1L, ING5, BRMS1L, DOT1L, SLX4, MAK16, KDM2B, AFAP1-AS1, ATAD1, UBASH3B, DPP9, UBXN11, HTRA3, FOXQ1, CYTOR, HELQ, CGB1, CGB2, CYGB, WDFY2, CTHRC1, GSTO2, VPS37A, CTCFL, PWAR1,
LYPD4, ZNF385B, AGR3, IL27, H19, KLK9, RSPO1, POTED, LINC01139, ACTBL2, USP17L2, C12orf75, MIRLET7D, MIRLET7E, MIR100, MIR132, MIR149, MIR18A, MIR187, MIR191, MIR195, MIR211, MIR22, MIR221, MIR222,
MIR223, MIR23A, MIR23B, MIR27B, MIR299, MIR30A, MIR30C1, MIR34C, MIR93, MIR96, MIR99A, POTEKP, XRCC6P5, MIR328, MIR370, MIR373, MIR378A, MIR381, MIR424, CT45A1, MIR433, MIR489, MIR490, MIR193B, MIR498,
MIR508, POTEM, PRB2, MIR411, MIR551B, MIR572, MIR661, CCR2, CDKN2B-AS1, MIR708, IQANK1, LOC100288966, MIR1182, MIR1236, MIR1290, HOTTIP, MIR3064, LSINCT5, CDR1-AS, SNHG14, LOC110806263, NAT2, ABL1, ACACA, ACR,
ACP3, ACTL6A, ACTN3, ADRB2, AFM, AFP, AGER, APLNR, AHSG, ALB, ALDH2, ALOX12, ALOX15, ALPP, AMPD3, ANXA1, ANXA4, ANXA5, ANXA11, BIRC2, APP, FASLG, RHOA, RHOB, RHOC,
ARNT, BMAL1, ASS1, B2M, BACH1, BAD, BAGE, BCAT1, BCL6, BCL7A, CEACAM1, BLM, BMPR1B, BNIP3, BNIP3L, FOXL2, BPHL, KLF9, KLF5, BTF3P11, BUB1, SERPING1, C3, VPS51, CA9,
DDR1, CACNB1, CALB1, CALB2, CALCA, CALM1, CALM2, CALM3, CALR, CAPG, CAST, CASP2, CAT, CBFB, SERPINA6, CCK, KRIT1, CCNB1, CD1A, CD3E, CD247, CD14, CD86, CD36, CD58,
CD151, CDC6, CDC25B, CDH6, CDH11, CDK5, CDKN1C, CDR1, CEBPA, CHD2, CLN3, CCR1, CCR4, CNN1, CNR1, COL5A1, SLC31A2, COX5B, COX8A, CP, CPT2, CREBBP, CRKL, HAPLN1, CRYZ,
CS, CSE1L, CSF3R, CSK, CST2, CST5, CST6, CSTB, CTBP1, CTBP2, CTNND2, CTSD, CTSK, CUX1, CYLD, CYP2A7, CYP2B6, CYP3A4, CYP3A5, CD55, DCK, ACE, DDB1, AKR1C1, DDIT3,
DDX10, DHFR, DLX1, DLX4, DLX5, DMP1, DMRT1, DNA2, DNAH8, DNM2, DNMT3B, DPYD, SLC26A3, DSC3, DUSP3, DUSP5, DVL1, E2F6, EEF1A1, EEF1B2P2, EFNA1, CELSR3, MEGF8, EIF4EBP1, EIF5,
EIF5A, ELF3, ELF5, ELK1, EP300, EPHA7, EPHB3, EPS8, NR2F6, ERCC3, ERCC5, ERN1, ERV3-1, ETFA, ETS2, ETV5, EYA2, F2RL1, F2RL2, F9, FANCA, FANCD2, ACSL3, FANCG, FBLN1,
EFEMP1, FBP1, FEN1, FGF9, FHL2, FOXG1, FLNA, FLNB, FOLR3, FOSB, FRA6E, FRA9E, FUT1, G6PC1, GAPDH, GATA2, GATA3, GBP1, GCHFR, KAT2A, GDF2, GDNF, GJA1, GCLC, GCLM,
GLI2, GNAI2, GPI, GPR4, GPER1, GPX3, GRB2, RAPGEF1, CXCL2, GRPR, GSTA2, GSTZ1, HARS1, HDAC2, HGFAC, NRG1, HLA-DOA, HLA-DRB1, HLA-DRB3, HMGB3, HMMR, FOXA1, HNF4A, HOXA1, HOXA4,
HOXA5, HOXA11, HOXB3, HOXC6, HOXD3, HP, HPRT1, ERAS, HRC, HSPA1B, HSPA2, HSPE1, HUS1, ID1, ID2, ID4, IDH1, IFNA1, IFNA13, IFNB1, IGF2R, IGFBP5, IGFBP7, IL4R, IL6R,
IL11, IL12A, IL13RA2, IL15RA, IL16, TNFRSF9, ILF3, INCENP, INHA, INHBA, CXCL10, INSR, IRAK1, ITGA6, IRF1, IRF2, IRF4, IRS1, ITGA2, ITGAE, ITGAM, ITGB2, ITGB4, EIF6, ITGB8,
ITK, JAK1, JARID2, JUNB, JUND, KCNH2, KCNN3, KIF2A, KISS1, KIFC1, KRT5, KRT9, KRT10, KRT17, LAG3, LAMA3, LAMC2, LCAT, LCK, LCN2, LEPR, LGALS8, LIG4, LMNA, LMX1B,
LPP, LRPAP1, LTF, LUM, LY75, TACSTD2, TM4SF1, NBR1, SMAD2, SMAD6, MAFD2, MAGEA1, MAGEA3, MAL, MAN1A1, MAP4, MAPT, MCM3, MEF2A, MEF2D, MEOX1, MEST, MGAT3, KITLG, CD99,
MIF, CXCL9, AFDN, MMP8, MMP13, MMP15, MMP19, MNAT1, MPP2, ABCC1, MSH5, MSN, MSX1, NUDT1, MTHFD1, MUC2, MUC3A, MUC5AC, MXI1, MYB, MYBL2, MYCL, MYCN, MYH6, MYO6,
MYOD1, PPP1R12A, NEDD8, NEDD9, NEFH, NF1, NF2, NFE2, NFKBIB, NGFR, NID1, GNE, NMBR, NME3, NQO2, NOS1, NOS2, NOS3, NOTCH2, SLC11A2, YBX1, NTRK2, NTRK3, DDR2, OPA1,
OSM, CLDN11, OVGP1, P4HB, PEBP1, SERPINB2, PAK2, PAK3, PAWR, PAX1, PCDH8, PCNT, PCYT1A, PDE4A, PDGFA, PDK4, PECAM1, PEG3, PFN2, PGK1, SLC25A3, SERPINA1, PIM1, PIP, PLA2G1B,
PLAGL1, PLAGL2, PLAT, PLCG1, PLEC, PLXNB1, POLD1, POLD2, POLR2A, PON2, POU4F3, PPARD, PPAT, PPIA, PPP1R1A, PPP2R2A, PPP2R2C, PRKCB, PRKDC, MAPK10, PRLR, LGMN, PRSS3, PSEN2, PSG5,
PSMB4, PSMB8, PSMB9, PTGDS, PTK7, PTN, PTPN1, PTPN13, PTPRZ1, RAB5A, RAD21, RAD52, RAP1A, RAP1B, RARA, PLAAT4, KDM5A, RBBP6, RENBP, RET, RFC3, RNF2, ROBO1, RPL23A, MRPL23,
RPS6KA1, RPS7, RYK, S100A6, S100A7, S100A11, SAA1, SAA4, SAI1, SATB1, SERPINB3, SCD, CLEC11A, CCL5, CCL8, CCL15, CCL19, CCL22, CX3CL1, SDC1, SELP, SEMG1, SFRP5, SGK1, SGTA,
ST3GAL1, STIL, SIM2, SLC2A3, SLC2A4, SLC2A5, SLC6A1, SLC6A8, SLC6A12, SLC12A3, SLC22A2, SLIT3, SMARCA1, SMARCB1, SMPD1, SNCA, SOAT1, SOS1, SOX1, SOX3, SOX4, SP1, SPOCK1, SRD5A2, SREBF1,
SRY, STAT4, STAT5A, STAT5B, SULT1E1, STX1A, SYT1, TAP1, TARS1, CNTN2, TBCE, TBX15, ELOB, TCF7L2, TCF12, DYNLT3, TEP1, NR2F2, TFF1, TFPI, TGFB3, TGFBR1, THBD, THBS1, THBS2,
THRA, TK1, TLE3, TM7SF2, TMSB4X, TNXB, TOP1, TOP2A, TPD52, TPM4, HSP90B1, TRAF2, TRPC1, TSC1, TSC2, TSHR, UBB, UBC, UCHL1, UCHL3, SLC35A2, UGT1A, UMOD, UQCRFS1, USF1,
USP1, VEGFB, VGF, VHL, NSD2, WNT11, WNT2B, XDH, XPA, XPC, ZNF143, ZBTB17, SLC30A1, PRDM2, PXDN, USP7, ALDH5A1, TFEB, SEM1, ARHGEF5, RASSF7, FOSL1, MFAP5, YEATS4, CDK2AP1,
SLC7A5, MLRL, USP11, USP9X, TRRAP, AXIN2, BRAP, CDC7, FZD4, H2AC13, H2AC15, H2AC16, H2AC17, H2BC21, H3C1, H3C4, H3C3, H3C6, H3C11, H3C8, H3C12, H3C10, H3C2, SPOP, SRPX,
ULK1, NCK2, CUL3, SORBS2, GEMIN2, PARG, ELP1, IFITM1, BARX2, FCN3, LGR5, MKNK1, PDLIM4, PRKRA, RUVBL1, RNASET2, CHRD, TNKS, PEA15, MBTPS1, CTNNAL1, TNFSF9, CD164, TNFRSF14, TNFRSF6B,
SNAP23, DLK1, TNFRSF11A, TNFRSF10C, FGF18, LIN7A, IQGAP1, CFLAR, HDAC3, KAT2B, CDK5R1, ALDH1A2, APLN, PER2, CDC123, ARHGEF7, SLC5A6, BUD31, PRP4K, CCNA1, TIMELESS, H3C7, H2AC11, USP13, F2RL3,
MPZL1, SOCS3, RNF8, UBE2M, DOK2, SLC13A2, PIAS2, CLDN6, CLDN1, USP14, NMI, SLC16A3, SCAF11, NOLC1, GCNT3, SNAP29, NHERF2, ITGBL1, ZFYVE9, PLAA, COX5A, NTN1, GSTO1, ITM2A, RASAL2,
KIF23, RPH3AL, CXCL14, SPAG7, BCAR1, NR1D1, CLOCK, AKAP12, PDIA4, CTR9, MDC1, FAM53B, N4BP1, GREB1, UTP14C, DOCK4, MTSS1, BMS1, SPOCK2, RB1CC1, ARMCX2, SPATA2, ELMO1, MAGI2, SETDB1,
NUAK1, MFN2, GFPT2, FGF19, RBX1, THOC1, AKT3, SH2B3, FRAT1, HUWE1, PTPRU, CERT1, LRPPRC, PDZK1IP1, TNK2, DHRS2, EIF1, FLOT1, NBR2, SPRY1, STUB1, STAG1, APC2, PAK4, DLEU1,
ABCA7, KLF2, MICU1, SEMA3A, SYCP2, ANAPC10, PRMT5, TAB1, CLEC10A, CREB3, FBLN5, CIB2, LAMTOR5, PROCR, OLFM4, AKAP3, MRPL28, CCT4, SMC2, SLCO1B1, PDLIM5, TRIM16, PDPN, IGF2BP3, IGF2BP2,
SPINT2, OGA, STAG3, MASP2, GIPC1, PLAC1, IQGAP2, WASF3, FRS2, NEU3, PPP1R13L, PGRMC1, LYVE1, SUB1, RALBP1, PRSS21, TOMM34, TMED2, MLLT11, KCNQ1OT1, SLC27A2, RIPK3, OGFR, ABHD2, WWP2,
CNMD, TOPBP1, KATNA1, CIT, EMILIN1, BTN3A1, TBC1D8, KAT7, PLAAT3, CORO1A, PTP4A3, PSIP1, LZTS1, ZNF277, PKP3, NISCH, AKAP13, GALNT6, NXPH2, PTGDR2, KLF8, VSIG4, PHB2, TUSC2, PHLDA1,
FNDC3A, ZNF365, MMRN1, RAB3GAP1, SIRT2, DKK1, TPX2, KDM2A, FAIM2, PDZRN3, KDM4B, SWAP70, PPRC1, TTLL5, CDK19, EPB41L3, CIC, ATP11B, FAM168A, SYNE1, PSD3, LARP1, ADNP, ANGPTL2, ABCB9,
ICMT, PES1, ZNF281, TSPAN12, CASP14, RIGI, LDOC1, SNHG1, PPP1R15A, PLXNB2, BRD1, ZNF318, RAB3GAP2, BAMBI, TNFAIP8, PRDX5, PART1, IFFO1, TMEM158, CLIC4, NECTIN3, PNKD, CHMP2B, TENM4, RAI14,
TES, PHF19, GBGT1, GNL3, AGO1, CKAP2, HAVCR1, STEAP1, LAMP3, MTBP, TNFRSF21, PCDH17, ADAMDEC1, BMP10, BHLHE22, TOX3, ANGPTL3, RPS6KA6, RABGEF1, TMEM97, HTRA2, TOR2A, EML4, SLCO1B3, IGHV1-12,
TMEM14A, HIPK2, LINC00339, NXT1, BRD7, ANKRD11, UHRF1, SENP1, ICOS, PSMC3IP, HOOK2, LINC00312, PRICKLE4, EFEMP2, KCNIP3, PIK3R4, STOML2, CHST11, ASCC1, IGF2-AS, PHF20, TLR7, SPMAP2, ARMCX1, TLR8,
SLC25A37, DACT1, WT1-AS, ZMYND10, UCHL5, IP6K2, GULP1, HSD17B7, TRIAP1, VTA1, LSR, GINS2, NLK, RAB23, UIMC1, ARID4B, CHIC1, LRP1B, FXYD5, FGFRL1, UNC93A, TERF2IP, ADAMTSL4, EPB41L4A-DT, DDX4,
APBB1IP, PAF1, PCDHB17P, MARCHF5, XAF1, TRIM44, TRIT1, GIPC2, VPS13C, ESRP1, CC2D1A, DPP8, NSUN2, SOHLH2, SSH3, HCFC1R1, TESC, USP47, TMEM45A, KIF26B, ANO1, WRAP53, RIF1, GOLPH3L, RCBTB1,
QRSL1, ZNF654, TRPV6, IL17RB, RBM38, SOX6, ENOSF1, SLC39A4, HIF1AN, CNDP2, PRR11, ZNF415, ST6GALNAC1, UBAP2, USE1, ECHDC1, PBK, BAIAP2L1, NXF3, PCDHB3, PCDHA1, TEX11, RNF20, CTNNBL1, BEX4,
PARD3, METTL3, LTB4R2, BCCIP, TMPRSS4, RETN, GPR137, BDH2, C1GALT1, PMEPA1, CTNNBIP1, KMT5AP1, NUP107, PAK5, CEMIP, DANCR, PBXIP1, AICDA, S100A14, TENM2, SLC12A5, MTA3, MTUS1, ZNF398, SEMA6A,
IFT80, TRMT9B, CIP2A, HAMP, MUC3B, PTBP2, CXCL16, CREBZF, PBOV1, APOBEC3G, BRCA3, SRR, HEATR6, CHP2, PRSS22, GOLPH3, TNMD, MOAP1, VSIR, DPEP2, ROBO3, PDLIM2, ARHGEF28, SOX17, HIF3A,
DCLRE1C, NUCKS1, DEPTOR, WNK1, UBE2Z, DDA1, ATG9A, CHAC1, BBLN, CDC73, HMBOX1, HECTD3, VEPH1, MICALL2, HAND2-AS1, VASH2, EHMT1, CAMKMT, AGBL2, CSPP1, NEK11, TCTN2, ZNF671, ATAD5, ESRP2,
RMI1, NRSN2, SPSB1, MUS81, TARS2, FER1L4, PDGFD, WNT10A, TSGA10, LIMD2, SETD7, MAGED4B, SACK1D, MAP1LC3B, VMP1, NUAK2, RNF146, SHARPIN, SOX7, JAM3, ITCH, HMCN1, FGFBP2, HDAC10, IMMP2L,
SLC4A11, NCALD, REG4, ATRIP, ABRAXAS1, KAT8, MINDY4, TCHP, HSDL2, L3MBTL3, MYPN, MYO18B, CBX2, TXNDC17, TRIM52, HAVCR2, TNS4, NUDCD1, MIR22HG, SNHG12, H2BC12, KRT88P, NKD1, SLC22A16, TSPYL5,
ABCC10, MLIP, RCCD1, RSAD2, CABLES1, MYLK3, TMEM88, SPECC1, NAPRT, EPSTI1, PRRT2, CDCA5, LARP4, TNFRSF13C, LRRC3B, MIMS2, NIBAN1, RPL39L, TWIST2, LINC00161, SPPL3, TARS3, ZG16B, ZC3H18, MSI2,
OSCAR, SWSAP1, RBM45, ACVR1C, TRIM50, FOXR2, MUC17, GATA5, UBE2F, EIF5AL1, SPMIP5, CACUL1, CREB3L4, PHF13, IL23R, COMMD1, CCDC80, CNTN4, SPINK13, FEZF1-AS1, STOML3, UBL4B, BICDL3P, TET3, RPL22L1,
LINC00504, MED19, RTKN2, OPN5, FOXK1, SPDYA, IPMK, LINC01342, NAALADL2, TAB3, ASPM, FDCSP, LINC00515, IGSF9B, B4GALNT3, SLC13A5, C20orf204, LINC00319, DLX6-AS1, SCAI, TRIM59, KRT6C, TAS2R64P, B4GALNT4, CCDC144NL,
STING1, GOLGA6A, MACC1, SOX2-OT, PWAR4, GEN1, SBSN, NSUN4, CSAG3, TEX19, LINC02145, WDFY3-AS2, GTF2H5, MIRLET7A2, MIRLET7A3, MIRLET7C, MIR107, MIR10A, MIR126, MIR130A, MIR130B, MIR136, MIR140, MIR144, MIR15B,
MIR183, MIR186, MIR192, MIR196A1, MIR196A2, MIR19B1, MIR204, MIR208A, MIR212, MIR216A, MIR217, MIR224, MIR28, MIR301A, MIR302A, MIR30D, MIR320A, MIR34B, MIR98, MIR17HG, PIM3, MIR338, MIR339, MIR342, MIR346,
MIR376C, MIR369, MIR372, PALM2AKAP2, LNCR1, MIR361, MIR377, MIR382, MIR383, MIR423, DUXAP9, DUXAP10, MIR4435-2HG, JPX, MIR448, MIR18B, MIR485, MIR491, MIR146B, MIR494, MIR495, MIR502, HYCC1, MIR483, MIR486-1,
FLVCR1-DT, CRNDE, SCFV, ANXA8, NME1-NME2, SNHG20, MIR542, SNORD89, MIR552, MIR574, MIR590, MIR591, MIR595, MIR603, MIR614, MIR616, MIR622, MIR629, MIR637, MIR640, MIR654, MIR655, MIR663A, CASC8, ANXA8L1,
MAGED4, POTEF, ZBED5-AS1, NBAT1, SNORD114-10, SNORD114-11, MIR758, MIR770, AD10, MIR298, VTRNA2-1, MIR873, MIR374B, MIR216B, MIR934, MIR940, MIR942, MIR543, MIR760, AGAP2-AS1, AD12, MFT2, LINC00092, LNCOC1, MIR1284,
MIR1246, MIR1207, MIR1270, MIR1294, MIR1181, MIR1180, MIR1908, MIR1244-1, MIR718, MIR762, MIR761, BACE1-AS, H3P41, LINC01133, MAGI2-AS3, LUCAT1, APELA, DSCAM-AS1, OCLN, PCAT6, GIHCG, ADAMTS9-AS2, SNHG16, LINC01210, MICA,
TMX2-CTNND1, TMPOP2, MIR4443, ERVK-20, DNM3OS, NNT-AS1, LINC00702, ERVK-18, FALEC, PANDAR, CASC9, NCK1-DT, DARS1-AS1, AK6, MIR6126, MIR8073, MIR6780B, CSAG2, DLEU1-AS1, IRAIN, SOCAR, UPK3B, ERVK-32, LINC02605, H3P9,
H3P13, H3P47, H3P40
